Organism: Canis lupus familiaris
Source: Gene Ontology annotations
Aspect: biological process
Evidence codes: IEA electronic annotation

Genes annotated directly (2):
- AP3B1 (adaptor related protein complex 3 subunit beta 1): involved in, IEA
- TAX1BP1 (Tax1 binding protein 1): involved in, IEA

GO term: protein localization to phagocytic vesicle
A process in which a protein is transported to, or maintained in, a location within a phagocytic vesicle.
Identifier: GO:1905161
Synonyms: protein localisation in phagocytic vesicle; protein localisation to phagocytic vesicle; protein localisation to phagosome; protein localization in phagocytic vesicle; protein recruitment to phagosome
Parent terms: is a protein localization to organelle
